Disease: focal segmental glomerulosclerosis 2
Species: Rattus norvegicus
Database: Alliance of Genome Resources disease annotations
Description: A focal segmental glomerulosclerosis that has material basis in a mutation of the TRPC6 gene on chromosome 11q22.1.
Identifier: DOID:0111129
Synonyms: FSGS2; TRPC6-RELATED CONDITION; TRPC6-RELATED DISORDERS
Parent terms: is a autosomal dominant disease; is a focal segmental glomerulosclerosis
Evidence codes: IEA electronic annotation

Associated genes (1):
- Trpc6 (transient receptor potential cation channel, subfamily C, member 6): implicated via orthology, IEA based on TRPC6 (Hsa), Trpc6 (Mmu)
